Gene list: SJCRH30
Species: Homo sapiens
Database: Harmonizome dataset Klijn et al., Nat. Biotechnol., 2015 Cell Line Gene Expression Profiles
Description: The line was established from cells from the bone marrow of a child with rhabdomyosarcoma. Derived from a metastatic site of the bone marrow. The cells show ultrastructural elements of primitive skeletal muscle differentiation. (Experimental Factor Ontology, EFO_0005722)
Set type: cell line
Association: gene-cell line associations by differential expression of gene across cell lines
Measurement: gene expression by RNA-seq

High expression (1258):
AGAP2 AVIL SKP2 CTDSP2 OGFOD3 VASH2 ARHGEF25 CYP27B1 PRDM12 ZBTB39 FOXO3B FUT2BP GBF1 MBD6 AGAP2-AS1 SLF2 CDK4 DTX3 GLI1 METTL1 STAC3 ATP23 MARS1 MARCHF9 CCDC154
CSRNP2 XRN1 DIS3L TSFM LZTS2 SRPK3 NCKAP5L LOC100506114 ZNF286B EEF1AKMT3 SHMT2 SNAI1 TNNT1 WDFY3 OS9 MAN1C1 ACTR1A PMS1 TSPAN31 ORMDL1 PITPNM3 ARMCX5 TOP3A FLCN CNOT9
TSPAN9 PPP1R14B OSGEPL1 SLC26A10P ZSWIM4 TFAP2E WDCP MUSTN1 NCOA1 CELA2B WDR75 RYR3 ZNF286A RAPSN RYR1 GP6 ENGASE PRDM11 GPR62 EIF4E2 CENPO SMARCD3 USP22 MIR647 STIMATE-MUSTN1
LMF1 LLGL1 TMEM201 LINC00652 SMARCAD1 ATAD2B RAI1 GID4 SPG7 ATP2A1 MAMSTR MED9 NXPH4 MAPK7 FKBP1B COX10 MIR1914 SEPTIN11 ZC3HAV1L ZC3H15 N4BP3 ZNF624 PDS5B KCNQ1OT1 LSM14B
DMPK PLCG1 MTNAP1 KIAA1614 RCHY1 NCBP1 MEST AKAP10 MIR3176 TRIM72 COL2A1 TCF7L1 DICER1 BDH2 ALG13 OTUD3 FNDC5 FGFR4 DNAH17 BTRC KLHL29 NMRK1 KLHDC10 ELAC2 DYNC1LI2
DDHD1 SKOR1 MAPK15 SMCR8 LOC100130548 HIF1AN PLAGL1 DZIP3 FAM229B UHRF1 LRIG3 ZSWIM7 LINC00482 NCOR1 SMAD5-AS1 NES SNORD65 TRIM62 AHDC1 PCBP4 CDC25A C1QTNF3 ALYREF SYNE3 CEP112
JAM3 PRKACA PTCH2 PGF UCKL1-AS1 TBCD STAB2 ZSCAN20 USP46 ALPK3 DIDO1 LOC90834 CDON PGS1 EIF4A3 ASNSD1 TMEM11 PHF12 FANCB ATOH8 LRRC74BNL MAD2L1 KNL1 LRRC17 PIP4K2C
C19orf47 ANKRD11 ZNF618 MN1 CUL3 WDR5 CLCN5 CIP2A SBF1 SNORD62B GNAS TUBGCP6 APOBEC2 ARL16 GXYLT1 FBXO10 LOC100289092 CSNK1D SNORD95 INPP5E PPP6R2 NUDT14 USPL1 COPS3 DRC3
PPP4R4 GPR153 LOC338667 ADCY3 TLL2 POLR2B GEN1 AMER1 PIPOX ZNF778 NAB1 RAD54L2 IQUB NCAPH2 MAP3K7 LOC202181 KLHL41 MAPRE1 NNAT LMTK1 EPN2 SS18L1 PYGM HELQ MYL6B
MGA SEMA6B ZNF362 MYLK2 PRPF38A DRG2 ALMS1 PPRC1 ZNF704 ATPAF2 NEB GATM CSTF1 ZNF664-FAM101A FAM151B ATP13A2 ILKAP NUP93 DDX23 LRP5L ARRB1 FCGBP PTCH1 STAG2 ANKAR
ANK2 TBX1 SPATA31H1 VMO1 MED22 ALKBH5 HIBCH ZNF77 PRR5 GPSM1 NAB2 BRD3 PKNOX1 ATP2B1-AS1 SEMA6C NUP188 TEAD2 ANXA6 GNG13 MYLK4 LOC729603 GID8 MUM1 TMEM97 SNORD49A
TSPAN12 FAM110A DNAJC27 ACOX3 PPFIA4 LOC100507346 PCDHB10 TBC1D2B LMNB1 BIRC6 CBX2 RSPH4A LOC100506844 OBI1 ABAT RC3H2 INKA2 PEX1 TNPO2 PTPN21 MVB12B LHX4 COL11A2 TEPSIN MRAS
RTEL1 PANK4 APAF1 DISP1 DMAC2 SNORD55 ZNF112 ZNF512 DBN1 SNORD12 CCDC40 SUFU ENO3 PRPSAP2 ST6GALNAC6 MPRIP NUDT21 QKI CCNA2 PTBP2 CASP9 UBTD2 NELFCD LBH LOC100507520
TTN CEP97 ZCCHC24 PARP1 ZNF852 ARMH3 TTC23 AMOT ZNF668 RRM2 CORO6 CEP78 MFAP4 PCGF3 MYO18A CENPE THAP9-AS1 USP47 CUEDC2 CHD6 WDPCP MEX3B LONRF3 CHRNB1 ARHGEF9
LOC646903 FBXO5 ESR2 CHTF18 C20orf204 GTF2IRD1 CDK8 RASL11B AZIN2 ADGRA3 XPO1 BRD1 LOC100507306 FMR1 PRXL2A SNORD97 SNORD38B THAP3 ZBTB34 TSTD2 IL17RD PPWD1 ZNF484 NAV2 NUP85
AZI2 ZNF136 DRP2 YTHDC1 MORF4L2 RBM38 MIR4657 SNHG29 UBE2C ZNF709 IGF2BP1 LAMA2 ANAPC2 ARHGAP24 FREY1 TRIM45 CCNT2-AS1 NHLH1 CLSPN GCNT7 CDAN1 NASP KMT2D DGCR8 CHKB-DT
HDAC2 YTHDF1 RABGAP1 LOC100506235 TIA1 MSH2 MGARP HCCS TSPAN18 MCRIP1 COPS4 PRRC2B LOC644762 SMO TTYH2 ST7-OT4 GRK3 MASTL POLDIP3 PAQR3 HNRNPR KSR1 PCDHB14 SEPTIN2 TECTA
MED28 CEP131 ZBED4 RBM20 ZNF207 ACVR2B TLCD4-RWDD3 SDC3 PLD3 SRRT NGFR PURB LOC100291105 RPL37 CPSF4L AQP1 HHIPL2 LIG3 SNORD68 EXOC7 CCNT1 IGDCC4 SNORA69 MIR25 SRSF2
NUP54 GRIK5 B4GALNT1 MAN1A2 CRPPA TRIM32 OVOL3 MIB2 ADAMTS4 PLEKHG2 P2RX6 CTDSPL2 HOXA-AS3 MYBPC2 GABPA RANBP17 ATP2B1 DDIAS SNED1 FBL ASS1 RLIM AAR2 LDB1 SRSF6
PHKA2 BRD4 MAPK12 KIF18B ZNF629 MIR17HG INPP1 NDUFAF8 STK17B LINC00641 ZNF833P FTX PRKX RBM12 THAP7-AS1 RWDD3 MED12 SNORD20 SPATA25 SLAIN2 ZNF780B SLC29A4 TUBE1 SUPT7L STARD9
CEP43 ZNF785 RHOBTB1 SSU72 AKAP13 HIP1 LTK SIX1 FRAS1 TIGD2 DCAF15 SYTL2 SNRNP40 SRSF4 LOC100288778 TBKBP1 KCNN3 RASA2 ZBTB33 EXO5 ZFYVE16 EXOSC2 FMNL3 FMR1-AS1 EMILIN3
ASB3 SIX4 HDAC11 ZACN CPAP GINS3 UCK1 TAF1 HMGN3-AS1 RPL13 CREBZF RAPGEF1 CENPF RBM12B-AS1 ZNF850 CASD1 COXFA4 DYRK2 GPR75-ASB3 MEGF11 LOC90784 UCKL1 COX7A1 PHKG1 SAMD11
ZNF302 ZNF555 TRIR DNAJC11 MARCHF3 BLMH KIF26B MPP2 ZNF106 TRMT1 TAF1A NARF SNORA65 XRCC2 NUCLEOLIN HNRNPD TGIF2 EMILIN1 MFSD2A SNRNP200 MTERF4 TEX10 NCOA5 YJU2B HERC3
EXOC3L1 SAMTOR RAET1K FOXO1 CCNI AMIGO3 DHX15 MIDEAS KBTBD6 CARHSP1 NPLOC4 ACVR2A HMGN3 AFG2A FN3KRP CHST14 HIC2 ZNF771 LOC100128361 BICD2 LINC01128 ARFGAP1 BORCS7-ASMT PKM MIR616
TULP4 LINC01061 CCDC88A DHX57 CCNT2 MIR637 ORC6 E2F1 RBM26 NPM3 STARD3NL PKN3 TSC1 UBE2J2 ACTR5 ARID1A PIGY RBPJ COL5A2 SCAF4 BOC FOXO6 PAXIP1 KIFC1 TJAP1
NAT9 SNORD50B ZNF780A FLNC AQR KRABD3 MIR1306 CHERP ISOC1 SP4 ZNF844 SHMT1 TROAP SPEN-AS1 NARF-IT1 GPC2 ASTN2 FOXD2 PHF13 ARID2 SMAD5 ZBTB17 ABHD8 ZYG11B CMTM1
OGFOD1 TMX4 C21orf58 TGFBR1 DNAJC25-GNG10 KREMEN2 NRL TP53I3 PSMA7 ZEB1 TBC1D13 FUS CDK5RAP2 ZNF507 SMARCA5-AS1 CSRP2 CFAP20 MATN1 BLCAP NKAIN1 MAP3K4 CHD9 CASS4 TSSK2 G3BP2
PHF14 CCT7 TMEM131L FAM171B TRMU PLA2G4B SMC2 POLR2C AS3MT LZIC DDX27 SNORA71B BDP1 PSTPIP1 SLF1 AASS TSC22D2 WIZ SELENOP BMERB1 NRIP2 AGO3 FTO FAM229A QSOX2
MYO9A SAMD1 SNORA55 FAM13A SPATS2L DCPH1 NACAD EXTL2 KLHL13 TEX14 WDR45B SCML2 RPL23P8 LINC00235 CARD9 CCNL2 ASCC3 CRLF1 FAAP100 ZNF510 CDK14 FOXK2 INPPL1 AKAP8L NANOS1
RAD54L PTPDC1 CCDC152 ARMCX6 NONO B4GALNT3 SMC5-DT ZNF221 PCLAF LOC100132356 PHKA2-AS1 DNAH10 SYDE1 ERCC6L2 SNORD48 GAL3ST4 GLIPR2 NCS1 R3HCC1L SENP7 COL27A1 POLR2M MATR3 IFT52 AGBL5
NECTIN1 ETV2 RTN2 PAPOLG PBX3 SNORA60 KDM3B DHFR SNORA71C UNC119 NINL LRP1 MGAT5 STON1-GTF2A1L FAM13A-AS1 LOC389906 ARRDC1-AS1 SIRT4 LOC100134822 MIR2277 POLR1A RPL35 MYO1B NRBP2 SNORA50A
YME1L1 CALHM2 ATAD5 CCNE1 SNORD99 SLC66A1 MIR630 LINC01816 PIMREG UBE2O WDR11 CAPN11 NKRF RAB34 PHF2 TARDBP SNORD84 MLXIP C19orf44 EID2 SPAG5 PLK4 NFATC4 THAP9 PJA1
TMEFF1 COPG2 SPACA6 UPF3B ARHGAP33 ANGEL2 LOC284009 SEMA6A AKAP19 STRN TIPIN ERCC6L F2R PHAF1 SON RANBP2 HNRNPA3 LOC100506458 ANAPC11 CLMN PIGA TARS3 MGC16142 ACIN1 UBL7-DT
TOE1 TLE1 ZNF445 SPIN4 HELB SNORD42A GLT8D2 SCAF11 ZCCHC3 ZNF442 LOC100507634 MAP3K7CL HNRNPH1 CDC23 RTF2 SMARCA5 ITPKB LOC642361 EML4 DOLPP1 DENND2B SRSF7 WNT3 DDX46 CACNA1G
MATCAP1 DYNLT2 MIR423 LRRC47 ZNF2 PDCL CAVIN4 CDK11B TFDP2 TLCD4 AKT2 IL15 ASB1 SETD5 MIR93 BATF3 PCDHGC3 GTF3C1 BLM SNORD50A CDK11A DCHS1 FAM222A CERK APBB3
MTG2 KIF5B GPM6B LINC00471 KLHL31 ITGAV SLFNL1-AS1 PARP11 SCMH1 PIDD1 CROCC GNG10 ZNF614 ACMSD SHF PABPN1 DNAJC18 ZNF738 LOC100270804 ITFG2 UNK NDST2 RGS16 DDIT3 ZNF649
PTRHD1 TAF5 CTPS1 TP73 WASH2P EMC9 SH3GLB1 BIRC5 DNAH12 TMEM240 SCD5 TTC28 KAZALD1 PREX1 CHD7 ZNF646 STON1 COMMD1 SPEN ZNF189 DCP2 LOC100128416 ANKRD17 GNRHR CNOT1
SPINDOC TUBA1B MAST2 ZNG1F ENPP1 PRPF39 MAD2L2 RBBP4 TCF12 SIN3B IL4R TSPAN3 PABPC4 VWA5A ZNF625-ZNF20 HERC5 MIR641 NOL9 SLC30A3 MORF4L2-AS1 ZNF791 ZNF234 MIR636 RPRD1B NOTCH3
ANKRD9 GNB3 USP1 ZNF439 CHRD RBM39 HSPG2 MSRB2 SMAD9 RBFOX3 PLS3 DNLZ PPT2 DSN1 TNRC6C ASPSCR1 PGRMC1 ING5 CRACD ZNF346 CHD3 DPY19L3 CCDC137 SOX9 TRMT44
DYSF EXOSC9 FBXL13 TMEM86A SLC7A7 MFSD11 FUBP1 POTEF MAPDA ACTA1 FANCC OGA MYO7A NCAPD2 PDZD7 ZBTB43 PDHA1 SNORA64 HSDL2-AS1 MDFIC BCL2L2-PABPN1 NRBP1 FOXJ3 ZNF235 SF3A3
RPL11 SNORD119 DLG2 FLRT1 SPIN2B RORA GTSE1 KIF15 WDR27 TLE4 SEC14L1P1 NBPF1 RHBDL1 PBRM1 BCORL1 FEM1B SCARNA15 ZMYM3 TMEM151B HNRNPLL RBFOX2 CRY1 NDOR1 SNORA71A GCOM1
NYNRIN VPS54 ZNF10 LOC100506596 JMJD7-PLA2G4B CNN3 PANK3 HDAC5 C1orf174 RUNX2 RPL22 RNF44 ZFP69 RBBP7 ZMYM4 ZNF853 SLC26A4 MIR4292 MRPS18C CCDC90B POLE ATAT1 ZGRF1 SH3TC1 ARL13B
CHD1 LOC100129917 UBA6 DHX35 GTF3C4 DPF1 RASGRP4 FAM161A SEMA4C CDK6 UBXN2A ZNF354B PPM1F ZNF248 CBFB VAPB CCNG2 TRAF4 MYBL2 TAF4 WSB1 KANK2 PSRC1 SNORD56 CTR9
SACS GPAM USP34 ZNF326 SNORA5C NDUFB7 ZNF483 KREMEN1 CEP135 LOC100133039 QTMAN CDC42EP3 NOTCH4 ATAD3B SNORD18B CENPC ZNF726 GADD45GIP1 CNTRL DHPS MSH6 SELENON THSD1 RPGRIP1L PDCD11
LOC644656 PXMP2 SNORD103A SETMAR BRMS1L PCBP1-AS1 GPS1 PPAT RPL23A LRCH3 AURKAP1 MYO15A PLEKHO2 LOC100653061 LRRC37A2 PVRIG DUSP28 RFXAP DNAAF9 DMAP1 RAE1 LMCD1 POLQ ZBTB40 CCNB2
MSH3 SMIM30 PEG10 ZNF713 PRKAR1A NUMBL WTAP TMEM169 PPT2-EGFL8 TXLNA SNORD102 ZNF574 KANSL3 RUFY3 FAM135A SVBP SMC6 BCAT1 SNORD88C SSC5D SPATA9 ILF3 RGMB PCDHB9 NDUFA11
RTEL1-TNFRSF6B CDC25C MYADML2 RPA2 ZDBF2 SNRNP27 CENPK SLC25A34 SOS1-IT1 POMT2 ZNF211 SNORD77 ZNF559 HCFC1 KIF2C PPP1R8 QRICH2 ZNF513 RHEBL1 RNF138P1 TICRR HAUS5 PSMD8 MSL3 SKA3
ZMYM2 SNORA26 ARL3 XIAP SMA4 IL11 NEURL2 RPS4X SCRN1 HNRNPA0 TBP ZNF205 IGF2R DIS3L2 CTPS2 TCERG1 MYSM1 SUPT20H DOCK1 CHSY1 ELMO2 NAA16 MRGBP SMC3 COPS9
ATP5F1E RCOR2 NEURL1B RASL10B RGMB-AS1 SNORD4B ZFP30 WEE1 NAA35 FAM133B PAXBP1 RNF220 TOGARAM1 GPR3 ITGB1BP2 NKIRAS2 PHF10 THBS4 ITSN1 ZBTB49 MIR3618 MIGA2 SULF2 AMH PCDHGB1
MCUB SPRY2 LOC100294341 MIR4321 AUTS2 JUN RAD51 KIAA0232 ZNF205-AS1 RPS6KC1 SERPINF1 CCDC138 SLMO2-ATP5E TBC1D9 FOXD2-AS1 IREB2 ZNF333 PLXNA2 MIR4442 RFC3 LOC441124 LTN1 ACP4 DLEU2L TPRKB
ARL17A PRKRA PSME4 NPHP3-AS1 LOC100507547 MYO9B SH2B2 SGCB

Low expression (352):
FAM199X, TRIM25, HNRNPF, TCP11L2, CCDC159, NAXE, KHK, NIPAL3, SHFL, TRIM14, CFAP263, G2E3, FUCA1, MARCHF2, MIR3614, AARS1, STPG1, PRSS54, TM7SF3, UNC93B1, AP1G2, RNPEPL1, NBEAL2, ARPC3, RNASEK,
MAFK, ANGPTL6, ZNF815P, KRTCAP2, FMO5, PHF11, YDJC, AP1S3, HSBP1L1, MFSD8, CPT1A, SLC22A5, C1QTNF6, TERT, CDIPT, SLC48A1, CCDC191, ABCA5, HLA-C, XKR8, TMEM184A, MINDY4, SLC2A11, ACBD4, DTWD2,
ZFPL1, PDCD6, MLKL, RGS10, RNF13, ZC3HAV1, FKBP5, JADE2, PMVK, TTC12, CD2AP, CFAP43, ARPC5, CAMKK2, STK32C, CXCR5, SIRT5, AHRR, ZBTB42, CBX7, KCTD13, BCAP31, MYO1F, ZDHHC24, ERP29,
DDRGK1, CERS2, DYNLT3, SEZ6L2, RHBDD1, SLC67A1-AS, EXOC3, IAH1, ARMH1, HLA-H, SMIM29, GCLC, NMRAL1, CNPPD1, DNAAF4-CCPG1, CYP1A1, SSR1, SLC39A8, SLC50A1, CGREF1, CLPTM1L, SLC33A1, HLA-A, SDHA, TESMIN,
PGAP2, SIL1, TMEM62, ZFAND2A, APOL2, AGA, PICK1, ZBTB7B, CCDC24, GSAP, TMEM185B, FAM167B, NCOA4, ATP6V1H, SCAMP3, SLC25A43, TRIB1, ZC2HC1C, PPP1R2, HDDC3, LOC100505549, APOL3, MCRIP2, BFSP1, PIERCE2,
PSEN1, NSD1, SEC11C, LLGL2, CREBL2, FBXO43, PIK3CB, ADCK1, RAB5A, RTN3, H2AC13, SLC2A9, FBXO44, SLC39A11, PNPO, RIOK3, CCPG1, TPD52, HLA-B, LINC02901, CRYL1, STT3B, LDHD, NPAS1, GM2A,
RPP25, ZNF487, CCDC47, TMED10, AK7, PEX11G, MVP, TPM3, C6orf62, SLC4A8, INMT-MINDY4, YIF1A, IL15RA, SLC43A2, SMKR1, MIR4263, GDPD1, CHLSN, ARL4A, ACOT13, IRF2, SERPINF2, PSMB8-AS1, MIR564, PTS,
ASB13, SEMA4B, HLA-G, BTN3A1, TSPO, ALG1, PNPLA6, SPAG1, VDR, CLN3, NMI, C6orf89, ZNF622, SLC17A5, F11R, SMARCD2, DPP3, LRRC8D, UBC, HAX1, CLYBL, PDCD6IP, LY6E, SARAF, NLRX1,
PSMD7, EZR, ARRDC1, TXNRD1, OAS1, KIF21A, CFAP53, CNFN, SAMD10, OSBP2, AP5B1, WWC1, HPS1, KLHL26, APRT, CHMP2A, PWWP2B, RALBP1, TAPBP, TNFRSF10A-DT, RASA4CP, LPP, SEMA4D, CBLN3, DUSP18,
HPS6, FAM86C2P, PLPP6, GFUS, SPCS1, RNASEK-C17orf49, POMGNT2, SPATA32, MX1, ADM2, CHAC1, CCDC127, CNNM4, RAB11FIP4, ZFYVE28, NDFIP1, UHMK1, LOC100133286, CYB561, TRAPPC9, TVP23C, KLLN, KIAA0930, ANXA9, IFT38,
FIBP, MIR4685, CDC73, TAFAZZIN, PPP3CC, FOXH1, TFEB, AGPAT3, TNFSF9, INPP5K, SRXN1, NUP50-DT, FCSK, C2orf72, AHR, BRSK2, LAMP3, NSUN5, HMBS, RDH12, CYB561A3, PSMB9, VMP1, RILP, SDCCAG8,
VAPA, TVP23C-CDRT4, TOP6BL, KIF16B, ICA1, MFSD1, SUMF2, HMGCL, CBR1, FBXO15, JTB, OLFM2, CAMTA2, CEP170B, YIPF2, SLC1A1, AK8, ATP6V1C1, FAM241A, SIAE, CHST5, RNF213, LYN, PSMB8, LIPA,
MIEN1, TAP1, TFE3, TMEM219, ABR, FAM167A, BIRC3, TMEM87B, ATP9A, FLJ37035, CDK2AP2, CYB5D2, SNX10, KLF11, ARL13A, ARF6, DNAJC6, GPR179, FBXO36, PLPPR2, TMEM102, DAP, DENND6B, SRSF8, NCEH1,
TRAPPC4, LOC100506985, CARMIL1, ABCC2, GABARAPL2, DENND3, ABCA1, PIGO, GNPTAB, NBPF3, YOD1, TRANK1, PDCD10, PP2D1, CLTB, DPAGT1, WWP2, SYNGR2, H2BC20P, ATP8B1, VAC14, BCL6, USP43, STXBP2, PRRG4,
LY6K, ZNF296
